# GOBP_LONG_TERM_SYNAPTIC_DEPRESSION

Organism: Homo sapiens
Source: MSigDB 2026.2.Hs, GO biological process

long-term synaptic depression

Members (29):
- ADCY8 (adenylate cyclase 8)
- AGER (advanced glycosylation end-product specific receptor)
- APP (amyloid beta precursor protein)
- ARC (activity regulated cytoskeleton associated protein)
- ARF1 (ARF GTPase 1)
- CALM1 (calmodulin 1)
- CBLN1 (cerebellin 1 precursor)
- CD38 (CD38 molecule)
- CTNNB1 (catenin beta 1)
- DLG4 (discs large MAGUK scaffold protein 4)
- FMR1 (fragile X messenger ribonucleoprotein 1)
- GRID2 (glutamate ionotropic receptor delta type subunit 2)
- GRM5 (glutamate metabotropic receptor 5)
- IQSEC2 (IQ motif and Sec7 domain ArfGEF 2)
- KCNB1 (potassium voltage-gated channel subfamily B member 1)
- LILRB2 (leukocyte immunoglobulin like receptor B2)
- LRRC7 (leucine rich repeat containing 7)
- MAPT (microtubule associated protein tau)
- PENK (proenkephalin)
- PICK1 (protein interacting with PRKCA 1)
- PLK2 (polo like kinase 2)
- PRRT1 (proline rich transmembrane protein 1)
- PTEN (phosphatase and tensin homolog)
- SHANK2 (SH3 and multiple ankyrin repeat domains 2)
- SHANK3 (SH3 and multiple ankyrin repeat domains 3)
- SLC24A1 (solute carrier family 24 member 1)
- SLC24A2 (solute carrier family 24 member 2)
- SORCS2 (sortilin related VPS10 domain containing receptor 2)
- STAU2 (staufen double-stranded RNA binding protein 2)

Exact source: GO:0060292
